Tead2 (TEA domain family member 2)
Mus musculus, UniBind robust binding sites

Method: ChIP-seq peaks with a well-placed motif match, within 1000 bases of a transcription start site; from most of the collection's experiments

Genes with a site, most supported first (392):
Mrpl30, Mitd1, Gm20257, Cyp20a1, Ino80d, Ino80dos, Scg2, Phlpp1, Gm20753, Gm28189, Tmem37, Nuak2, Ppp1r15b, Gm26616, Gm38140, Lgr6, Camsap2, ENSMUSG00000097113, Gm37101, Dennd1b, Gm37045, A830008E24Rik, Cop1, Gm24988, Gm37706,
1700023G09Rik, Gm38161, Akap12, B230208H11Rik, Ccn2, Calhm5, Gm47594, Rnf126, Prss57, Timm13, Dapk3, ENSMUSG00000053603, Txnrd1, Gm38560, Arl1, Gm4925, Metap2, Gm48126, Tmcc3, Cradd, Gm36283, Csrp2, Gm20758, Glipr1, Gm47582,
Cdk4, Spryd4, Mip, Il23a, Nabp2, ENSMUSG00000081208, Slc35e4, Fbxo48, Eldr, Ehbp1, B3gnt2, Zrsr1, Rtn4, Nudcd2, Hmmr, Mir7671, Gm2a, Tmem102, Mir22hg, Mir22, Coro6, Dusp14, Spag9, Phb1, Cdk12,
Nr1d1, Gm11939, Nbr1, Brca1, Dusp3, Cfap97d1, Slc4a1, Grn, Map3k14, ENSMUSG00000078635, Arf2, Ftsj3, Psmc5, Gm52957, Bahcc1, Rrm2, Gm25408, Ifrd1, Gm7008, Mir1938, Strn3, Gm24296, Ppp2r3c, Prorp, Syne3,
Ccnk, Setd3, Gm28465, Zfp322a, A330102I10Rik, ENSMUSG00000114525, ENSMUSG00000114638, Gcnt2, Zfp169, ENSMUSG00000053181, Ctla2b, Gm49392, Gm47585, Gm55122, Gm29501, Map1b, Pelo, Gm26660, ENSMUSG00000114553, ENSMUSG00000115275, Klhl33, Ajuba, Gmpr2, Nedd8, Clu,
9330188P03Rik, Gm20957, Sybu, ENSMUSG00000098308, Ptp4a3, Gm28117, Rbfox2, Myh9, Gga1, Ddx17, Tob2, Gm49476, 4833422M21Rik, Hdac7, Tns2, Cbx5, Hnrnpa1, Copz1, Gtsf1, Cdip1, Mpv17l, Pdxdc1, Yars2, ENSMUSG00000088049, Map3k13,
1300002E11Rik, Eif4a2, Opa1, Lrrc15, Ccdc191, Qtrt2, Gm15638, Mir5118, ENSMUSG00000055972, Gm49722, ENSMUSG00000085705, Chd1, 9330136K24Rik, Prss22, Abca3, Abca17, Uqcc2, Gm36199, ENSMUSG00000117575, Btbd9, Gm50240, ENSMUSG00000089849, Polh, Xpo5, Tjap1,
Myl12a, ENSMUSG00000117414, Nrxn1, ENSMUSG00000105064, Arhgap12, Rab18, Dtna, Epb41l4aos, Gm23639, Gm50199, Dmxl1, Doc2g, Rin1, Ppp1r14b, Polr2g, Anxa1, Ankrd1, ENSMUSG00000089545, Gm50339, Gm26085, ENSMUSG00000092966, Itprip, Mir6407, ENSMUSG00000097636, 4833407H14Rik,
Ablim1, Fam107b, Echdc3, Enkur, Thnsl1, Gm13387, Man1b1, Brd3, Cercam, ENSMUSG00000081421, Tnfaip6, Timm10, Slc39a13, Gm10800, Gm13986, Thbs1, Mal, ENSMUSG00000085640, 6820408C15Rik, Zcchc3, Gm14225, Rab5if, 5430405H02Rik, ENSMUSG00000092849, Gm52960,
Cp, Gm5148, ENSMUSG00000106000, Gm29230, Gm43804, Rnf13, Gm42476, Ubqln4, Lamtor2, Gm55835, S100a3, Lce1g, ENSMUSG00000087610, Notch2, Bcas2, Gm43607, Gm43157, Gm43691, Ccn1, ENSMUSG00000097183, Bcl10, Gm26456, Dnajb5, Nr4a3, Mtap,
Txndc12, Btf3l4, Ccdc17, C530005A16Rik, Dmap1, Ctps1, Macf1, Gm12902, Trappc3, Phactr4, Tmco4, Fblim1, Acot7, ENSMUSG00000085352, Nub1, ENSMUSG00000089475, Xrcc2, Tmem128, Wdr19, Nfxl1, Pdgfra, Ppat, Paics, Rchy1, Thap6,
Gpat3, Aff1, ENSMUSG00000105376, Wsb2, Gm42651, Hip1, Mafk, Fscn1, Gm42502, Zkscan5, 1700019G24Rik, Tmem106b, Cald1, Creb3l2, Zyx, Gm44284, Hoxa1, Hotairm1, ENSMUSG00000098537, Rnf181, ENSMUSG00000107440, Chchd6, Vmn1r40, Cfap100, ENSMUSG00000107397,
Rad18, Brpf1, Gm43935, Tada3, Arpc4, Tmcc1, ENSMUSG00000092625, Lrtm2, Ing4, Gm44597, Tspan9, Gm36582, Aebp2, Gm44013, Gm43909, ENSMUSG00000108854, Pvr, ENSMUSG00000090075, Zfp235, Zfp94, Cic, Plekhg2, Cep89, Faap24, Etfb,
Etfbl, Gys1, Ruvbl2, Gm10974, Ttc23, ENSMUSG00000109021, Picalm, 2310010J17Rik, Rsf1, Aamdc, ENSMUSG00000101755, Aldoa, Ctf1, Urah, Rassf7, Cd151, Tspan4, Gm14376, ENSMUSG00000073778, Evi5l, ENSMUSG00000108941, Ing1, ENSMUSG00000110222, Fbxo8, Cep44,
Gm24677, Podnl1, Rad23a, Phaf1, Rps18-ps3, Banp, Gm27011, ENSMUSG00000110498, Gm10720, Gm10719, Gm10717, Mir101c, Chordc1, Zfp317, Olfm2, Icam1, Cdkn2d, Tmed1, Ets1, Cbl, Cryab, Hspb2, ENSMUSG00000032048, Gm47175, Cd276,
ENSMUSG00000052143, Gm22866, Zbtb38, Pccb, Amotl2, 4930447F24Rik, Gpx1, Gm24259, Col7a1, ENSMUSG00000111235, Pls3, Prkx, Pdzd11, Kif4, Dlg3, Gm14860, Bex3
